MP_ABNORMAL_HYALOID_ARTERY_MORPHOLOGY
Mus musculus, MSigDB 2026.2.Mm, Mammalian Phenotype Ontology

any structural anomaly of the artery which arises from the dorsal ophthalmic artery and enters the eye cup through the optic (choroid) fissure; the hyaloid artery is contained within the optic stalk of the eye, extends from the optic disc through the vitreous humor to the lens, and serves to supply nutrients to the developing lens in the growing fetus; it usually regresses (around 2 weeks after birth in mice and before birth in humans), with its proximal portion remaining as the central artery of the retina; regression of the hyaloid artery leaves a clear central zone through the vitreous humor, called the hyaloid canal or Cloquet's canal

Exact source: MP:0012537

Members (7):
Ahr, Cryba1, Mcph1, Notch2, Sema3e, Socs7, Vsx2
